Drugs and their targets in the Therapeutic Target Database (DSigDB)
Organism: Homo sapiens

niraxostat: inhibitor of XDH
CHEMBL1078978: inhibitor of XDH
CHEMBL1077387: inhibitor of XDH
Scutellarein: inhibitor of XDH
Febuxostat: inhibitor of XDH; drug s of XDH
CHEMBL1079001: inhibitor of XDH
Fukugetin: inhibitor of XDH
Liquiritigenin: inhibitor of XDH, CYP19A1
Pentagalloylglucose: inhibitor of XDH, SQLE
CHEMBL441156: inhibitor of XIAP
EMBELIN: inhibitor of XIAP
CHEMBL404788: inhibitor of XIAP
CHEMBL504559: inhibitor of XIAP, BIRC3
SM-122: inhibitor of XIAP, BIRC3
SM-131: inhibitor of XIAP, BIRC3
